cargo adaptor activity
Danio rerio, Gene Ontology annotations

Binding directly to the structural scaffolding elements of a vesicle coat (such as clathrin or COPII), and bridging the membrane, cargo receptor, and membrane deformation machinery.

Identifier: GO:0140312
Parent terms: is a protein-macromolecule adaptor activity
Child terms with annotated genes: clathrin-cargo adaptor activity (8)
Aspect: molecular function
Evidence codes: IBA biological aspect of ancestor; TAS traceable author statement

Genes annotated directly (6):
- ap4e1 (adaptor related protein complex 4 subunit epsilon 1): enables, IBA
- bicd1a (BICD cargo adaptor 1a): enables, TAS PMID:31541015
- cog3 (component of oligomeric golgi complex 3): enables, IBA
- golph3b (golgi phosphoprotein 3b): enables, IBA
- vps29 (VPS29 retromer complex component): contributes to, IBA
- vps35 (VPS35 retromer complex component): contributes to, IBA

Further genes annotated to more specific terms (8):
- ap1g2 (adaptor related protein complex 1 subunit gamma 2)
- ap1m1 (adaptor related protein complex 1 subunit mu 1)
- ap1s3a (adaptor related protein complex 1 subunit sigma 3a)
- ap2a1 (adaptor related protein complex 2 subunit alpha 1)
- ap2m1a (adaptor related protein complex 2 subunit mu 1a)
- ap2m1b (adaptor related protein complex 2 subunit mu 1b)
- dab2 (DAB adaptor protein 2)
- si:ch211-204c21.1 (si:ch211-204c21.1)
